Transcription factor: Nfe2l2 (nuclear factor, erythroid derived 2, like 2) (part 3 of 3)
Species: Mus musculus
Database: UniBind robust binding sites
Method: ChIP-seq peaks with a well-placed motif match, within 1000 bases of a transcription start site; from most of the collection's experiments

Genes with a site, most supported first, continued:
Rmp64, Gtpbp8, Cd200r1, Cd200r4, Atg3, Slc35a5, Gm15638, Ift57, Cblb, Nfkbiz, Rpl24, Gm28037, Zbtb11, Gm22422, ENSMUSG00000116999, Nit2, ENSMUSG00000097876, Filip1l, Gm9584, Chmp2b, Gm49660, Hspa13, Gm49604, D16Ertd472e, Mrpl39,
Gabpa, Atp5pf, Gm10791, Gm49704, Sod1, ENSMUSG00000116582, Gm49626, Itsn1, Cryzl1, Atp5po, ENSMUSG00000097139, Runx1, Dop1b, Ttc3, Vps26c, Dyrk1a, 1600002D24Rik, Scaf8, Zdhhc14, Gm26595, Snx9, Serac1, Gtf2h5, Tulp4, Dynlt1f,
ENSMUSG00000023809, Tagap, Mpc1, Qki, Prkn, Pacrg, Map3k4, 4732491K20Rik, Igf2r, ENSMUSG00000089525, Tbp, Gm5165, Gm6712, Lnpep, Gm50433, Zfp52, 9330136K24Rik, Zfp945, Tnfrsf12a, Pkmyt1, Pdpk1, Pgp, Zfp598, Tbl3, Hagh,
Jpt2, Unkl, Ube2i, Antkmt, Rhot2, Gm50007, Ergic1, Crebrf, Phf1, Uqcc2, Gm49773, Gm49801, Anks1, Rpl10a, Gm49889, Fkbp5, ENSMUSG00000097714, Srpk1, Pxt1, Srsf3, Gm16196, Rab44, Ppil1, Gm50068, BC004004,
Pdxk-ps, Brd4, Gm26549, Akap8l, Wiz, Cyp4f13, Cyp4f41-ps, Zfp472, Zfp81, Myo1f, Zbtb22, Tapbp, Gm19412, Rps18, Vps52, H2-K1, Ring1, Mir219a-1, Gm26940, Mir219c, Slc39a7, Rxrb, Gm20427, Dxo, Whr1,
Nelfe, Skic2, Neu1, Hspa1l, Hspa1a, Vwa7, Lst1, H2-D1, H2-Q4, ENSMUSG00000079505, Gtf2h4, Ier3, Ppp1r18, Atat1, H2-T22, Gm6034, ENSMUSG00000073405, BC023719, H2-T10, ENSMUSG00000092277, Or14q1-ps1, Cd2ap, Pla2g7, Lrrc73, Cul9,
Mea1, Klhdc3, Ppp2r5d, Trerf1, Tomm6, Tomm6os, Treml4, Sgo1, Ebi3, Yju2, Gm16712, Chaf1a, Hdgfl2, Ptprs, Lonp1, Mllt1, Clpp, Khsrp, Tubb4a, C3, Gpr108, Trip10, Nudt12, Fbxl17, A930002H24Rik,
Ndufv2, Gm9320, Emilin2, Xdh, Nlrc4, Crim1, ENSMUSG00000117648, Atl2, Galm, Cdkl4, Map4k3, ENSMUSG00000054957, Gm19689, Eml4, Thada, Ppm1b, 1110020A21Rik, Gm18832, ENSMUSG00000117628, Calm2, ENSMUSG00000117414, Svil, Gm34804, Epc1, Mir1893,
Gm28529, Gm35232, Rock1, Esco1, Rbbp8, Gm50069, Cabyr, ENSMUSG00000117536, Taf4b, Rnf138, Zscan30, Rprd1a, Wdr33, ENSMUSG00000089529, Cdc25c, ENSMUSG00000097755, Fam53c, Etf1, Snhg4, Gm41693, Ankhd1, Sra1, Ndufa2, Ik, Rnf14,
Gm23205, Ndfip1, Spry4, ENSMUSG00000118257, Nr3c1, Yipf5, Fem1c, Ap3s1, Atg12, Tnfaip8, ENSMUSG00000086600, Cep120, Csnk1g3, Gm50365, Marchf3, Rbm22, Tcof1, Arsi, Camk2a, Csf1r, Pcyox1l, Adrb2, Gm9949, Fbxo38, Spink10,
Nedd4l, ENSMUSG00000114210, Malt1, Gm37643, Pmaip1, Chmp1b, Gm50169, Tubb6, Spire1, 9030625G05Rik, Ctif, Ier3ip1, ENSMUSG00000117732, Hdhd2, ENSMUSG00000090451, ENSMUSG00000118373, Slc66a2, Atp9b, 4930445N18Rik, Gm30889, Tshz1, Ptgr3, Zfp407, Timm21, Cpt1a,
ENSMUSG00000082848, Ndufs8, Aldh3b1, Coro1b, ENSMUSG00000097233, Mir6985, Rbm4b, Brms1, Rin1, Sf3b2, Gm50203, Fibp, Gm31166, Fam89b, Gm37376, Slc25a45, Mrpl49, Fau, Sac3d1, Ppp2r5b, Gm50198, Sf1, ENSMUSG00000079467, Gm50151, Fkbp2,
Naa40, Spindoc, ENSMUSG00000099923, Gm25855, ENSMUSG00000108414, Tmem179b, Gm50139, Uqcc3, Eef1g, Gm50345, Fth1, Lrrc10b, Sdhaf2, Cpsf7, Slc15a3, ENSMUSG00000118027, Ms4a12, Ms4a6d, Patl1, Glyat, Tle4, Cep78, C130060C02Rik, ENSMUSG00000118047, Gda,
1110059E24Rik, Abhd17b, Apba1, Smarca2, Jak2, Ermp1, Brd10, Gm50373, Uhrf2, Sgms1, Stambpl1, Rpp30, ENSMUSG00000087579, Fgfbp3, Btaf1, Marchf5, Exoc6, Fra10ac1, Pdlim1, Tctn3, Entpd1, Zdhhc16, Exosc1, Mms19, Ubtd1,
Pi4k2a, R3hcc1l, Hps1, Gm16244, Slc25a28, BC037704, Erlin1, Cwf19l1, Bloc1s2, Scd4, Mrpl43, Twnk, Sfxn3, Kazald1, Btrc, ENSMUSG00000114673, Poll, Dpcd, Hps6, Cuedc2, Wbp1l, Borcs7, As3mt, Nt5c2, Taf5,
Add3, Smndc1, ENSMUSG00000117768, ENSMUSG00000097636, Dusp5, Gm50394, Dclre1a, Nhlrc2, ENSMUSG00000087002, Rab11fip2, ENSMUSG00000091378, ENSMUSG00000053117, Grk5, Nmt2, Meig1, Dclre1c, Cdnf, Msantd7, Hspa14, Optn, Echdc3, ENSMUSG00000087485, Gm13261, Gm37520, 8030442B05Rik,
Ankrd16, Fbh1, Mrc1, Skida1, Otud1, Etl4, Acbd5, Yme1l1, Mastl, Il1rn, Psd4, Arrdc1, Paxx, Fcna, Nacc2, Card9, Pmpca, Entr1, Sec16a, 0610009E02Rik, Gm13358, Agpat2, Med22, Rpl7a, Gm23969,
Surf2, Surf1, Ddx31, Gtf3c4, Setx, Rapgef1, ENSMUSG00000048316, Set, Tbc1d13, Lrrc8a, ENSMUSG00000100747, Dolpp1, Crat, Ntmt1, Gm13427, LOC139307843, Pomt1, ENSMUSG00000086216, Uck1, Fpgs, Stxbp1, ENSMUSG00000085397, Rabepk, Fbxw2, B3galt9,
Psmd5, Gm43761, Gm35202, ENSMUSG00000087187, Rc3h2, Zeb2, Gm13467, ENSMUSG00000085357, Mmadhc, Gm13483, Rnd3, Tnfaip6, Rif1, Stam2, Gpd2, ENSMUSG00000054181, Wdsub1, Marchf7, ENSMUSG00000086578, Psmd14, Ppig, Ssb, Hat1, Wipf1, Atf2,
Agps, Itga4, Nckap1, Dusp19, Gm13686, Ctnnd1, Btbd18, Clp1, Phf21a, Cry2, Ldlrad3, Fjx1, ENSMUSG00000076233, Gm13876, Cd59a, A930018P22Rik, Pax6, Kif18a, Emc4, Arhgap11a, D330050G23Rik, ENSMUSG00000093368, Eif2ak4, Rpusd2, Rad51,
Ino80, Nusap1, Oip5, Rpap1, Mga, Zfp106, Map1a, Gm14978, Pdia3, Catsper2, Trim69, Spata5l1, Bloc1s6, Bloc1s6os, Slc24a5, Cep152, Cops2, Galk2, Snrnp200, 1810024B03Rik, Ciao1, Tmem127, Astl, Gm52974, Ttl,
ENSMUSG00000087151, Gm14029, ENSMUSG00000103532, Idh3b, Vps16, Pced1a, Ubox5, Fastkd5, Ddrgk1, Siglec1, Mavs, ENSMUSG00000082044, Rnf24, Gm14052, Cds2, Mcm8, Trmt6, ENSMUSG00000081243, ENSMUSG00000085709, Plcb4, Kif16b, Kif16bos, Dstn, Snx5, Mgme1,
ENSMUSG00000082313, Sec23b, Gm11759, ENSMUSG00000001768, ENSMUSG00000092758, Cstdc2, Gins1, Sox12, Defb26, Tspyl3, ENSMUSG00000083732, Dynlrb1, Eif6, Gm16098, Rbm39, Gm14224, Rpn2, Mroh8, Src, Blcap, Tgm2, Ift52, Tox2, Ywhab, Slpi,
Sys1, Gm14302, Gm20458, Dnttip1, Wfdc3, Ctsa, Neurl2, Zfp335, Zfp335os, Mmp9, Ncoa5, Slc13a3, Trp53rka, Cse1l, Ddx27, Slc9a8, Ube2v1, ENSMUSG00000087684, Nfatc2, Rab22a, Ppp4r1l-ps, Gm14305, Gm14325, Gm14326, Ppp1r3d,
Fam217b, Osbpl2, Dido1, Ythdf1, Arfgap1, Helz2, Rtel1, Uckl1, Zc2hc1a, Tpd52, Fabp9, Gm37389, Fabp4, BC002189, Gyg1, Tbl1xr1, Gm43672, Nceh1, Tnfsf10, Phc3, Skil, Mfn1, Fxr1, Gm43077, Ankrd50,
Intu, Pgrmc2, ENSMUSG00000105297, Gm37199, Mgst2, ENSMUSG00000102510, Gm2447, Pfn2, P2ry13, Gm37488, Gmps, Mlf1, Trim59, Kpna4, Rapgef2, 6430573P05Rik, Gm3513, Etfdh, 4930579G24Rik, Gm16000, Fhdc1, Tmem154, Gm42812, Gatb, ENSMUSG00000085527,
Cd1d1, Etv3, Prcc, Mettl25b, Isg20l2, Bcan, Cct3, Tsacc, Smg5, Pmf1, Arhgef2, ENSMUSG00000093390, Khdc4, Gm43714, ENSMUSG00000104333, Ash1l, Dap3, Clk2, Adam15, Zbtb7b, Flad1, Ube2q1, 4632404H12Rik, Hax1, Gm19710,
Ltap1, Ubap2l, Gm53012, Gm23723, Gm43712, Jtb, Ints3, Npr1, S100a4, S100a6, Them4, Zfp687, ENSMUSG00000085956, Pip5k1a, Mir8099-1, Tnfaip8l2, Cers2, ENSMUSG00000093424, Ctsk, Ctss, Ensa, Ecm1, H4c14, Gm38227, H3c13,
Gm42743, Gm20628, H2bc18, ENSMUSG00000097041, Rnf115, Polr3c, Sec22b, Gm15999, Slc22a15, Bcas2, Hipk1, Gm15471, Dclre1b, Ap4b1, Gm43064, ENSMUSG00000084760, ENSMUSG00000088016, Magi3, ENSMUSG00000104973, Slc16a1, ENSMUSG00000089999, Gm43331, ENSMUSG00000000562, Gm53046, Wdr77,
Atp5pb, Gm42890, Dram2, Cept1, Strip1, ENSMUSG00000078604, Gstm4, Ampd2, Gm12500, Amigo1, Atxn7l2, Taf13, Clcc1, Stxbp3, Rnpc3, Rtca, Dbt, Lrrc39, Agl, Alg14, Gm42994, Sec24d, Gm43011, Alpk1, Ap1ar,
Gm43653, Pitx2, Pla2g12a, Casp6, Rpl34, Gm42997, Ppa2, Gm43254, Slc39a8, Gm4861, Ddit4l, Gm43724, Tspan5, Stpg2, Gbp3, Gtf2b, ENSMUSG00000104903, Sh3glb1, Ccn1, ENSMUSG00000097183, Dnai3, Ssx2ip, Gm16325, ENSMUSG00000048652, ENSMUSG00000105698,
Pigk, Lrriq3, Fpgt, Ubxn2b, ENSMUSG00000085295, Rab2a, ENSMUSG00000081884, ENSMUSG00000080663, Pdp1, 1700123M08Rik, Pip4p2, Nbn, Osgin2, Rmdn1, Wwp1, Pnisr, Pnrc1, ENSMUSG00000082649, C9orf72, ENSMUSG00000084828, Aco1, Ndufb6, 4930509K18Rik, Aptx, Bag1,
Chmp5, Dctn3, Fancg, Cd72, Fbxo10, Ccdc180, Nans, Tbc1d2, Gm568, Alg2, Sec61b, ENSMUSG00000080850, ENSMUSG00000081504, Klf4, Ptbp3, ENSMUSG00000046145, Snx30, Slc31a1, Fkbp15, Pole3, 4933430I17Rik, Rgs3, Akna, ENSMUSG00000088367, Megf9,
C630043F03Rik, Kdm4c, ENSMUSG00000085482, Dmac1, Ttc39b, Rps6, Gm12631, ENSMUSG00000081784, ENSMUSG00000094498, Gm13283, ENSMUSG00000054351, Caap1, Gm12708, I0C0044D17Rik, E130102H24Rik, Mier1, Dnai4, Ttc4, Ndc1, Magoh, Slc1a7, Tut4, ENSMUSG00000083783, Cc2d1b, Gm12743,
Txndc12, Btf3l4, Ttc39a, Ttc39aos1, Faf1, Spata6, Tal1, Efcab14, Gm25137, Eif2b3, Rps8, Gm26330, Snord55, Kif2c, ENSMUSG00000095676, Rnf220, Kdm4a, Elovl1, Ppih, Foxj3, Frg2f1, Ppt1, Ndufs5, Cdca8, Airim,
Snip1, Mnmip1, Adprs, Ago3, 5730409E04Rik, Zmym6, Zscan20, Phc2, Zfp362, Azin2, Rbbp4, Zbtb8os, Zbtb8a, Iqcc, Txlna, Khdrbs1, Gm12967, ENSMUSG00000099322, Ptp4a2, Zcchc17, Snrnp40, ENSMUSG00000083368, Atp5if1, Eya3, Ppp1r8,
Stx12, Gpr3, Slc9a1, Mir5122, Pigv, Rps6ka1, Dhdds, Sh3bgrl3, Stmn1, ENSMUSG00000092812, Aunip, Man1c1, Ldlrap1, Tmem50a, Srrm1, Pnrc2, ENSMUSG00000059291, Kdm1a, C1qb, C1qa, Zbtb40, Cdc42, Kif17, Mul1, Arhgef10l,
Rcc2, Crocc, Ddi2, Casp9, Efhd2, Gm29367, Pramel12, Dhrs3, Tnfrsf1b, 2510039O18Rik, Gm13206, Ubiad1, Ube4b, Lzic, Nmnat1, Ctnnbip1, Gm24381, Gm13091, Dnajc11, Phf13, Acot7, Icmt, Nphp4, ENSMUSG00000097871, Gnb1,
Tmem240, 1500002C15Rik, Atad3a, Atad3aos, Ccnl2, Dvl1, C1qtnf12, Abcb1b, Gm5106, Tmem243, Dmtf1, Phtf2, Tmem60, Gsap, Psmc2, Dnajc2, Srpk2, Mir671, Nub1, ENSMUSG00000077832, 1700096K18Rik, Xrcc2, Selenoi, Slc35f6, Mir5625,
Cenpa, Emilin1, Cgref1, Preb, Trim54, Zfp512, ENSMUSG00000106950, Gm43660, AI839979, Fosl2, Ppp1cb, Gm43312, Gm43852, Prr14l, Gm43850, Maea, Nsd2, Rnf4, Fam193a, Sh3bp2, Rgs12, Lrpap1, Trmt44, Gm15650, Bloc1s4,
Gm43701, Mrfap1, Wfs1, Jakmip1, Gm42551, Gm43181, Tapt1, Gm42984, Ncapg, 1600023N17Rik, ENSMUSG00000029089, Pi4k2b, Gm40304, Rell1, 5830416I19Rik, Tmem156, Wdr19, Rfc1, Ugdh, Smim14, Gm43552, ENSMUSG00000107195, Slc30a9, Atp8a1, Gm5108,
Yipf7, Guf1, ENSMUSG00000107291, Ociad1, Scfd2, Gm18593, Clock, Gm7467, Ythdc1, Gm20121, Rufy3, Gm9958, Btc, Scarb2, Septin11, Gm43173, Ccng2, Mrpl1, Hnrnpd, Nudt9, Gm43545, ENSMUSG00000097877, Gm42793, Thoc2l, Lrrc8c,
Lrrc8d, Dipk1a, Pigg, Gm43081, Atp5me, ENSMUSG00000118523, Crlf2, Golga3, ENSMUSG00000086247, Chek2, Hscb, Pitpnb, ENSMUSG00000099219, Gm27680, Cryba4, Ccdc121rt3, ENSMUSG00000104576, Sart3, Iscu, Selplg, Alkbh2, Fam222a, Gm57857, Mlec, Pop5,
Coq5, Pxn, Gm14508, ENSMUSG00000090728, Taok3, Gm43637, Wsb2, Gm43785, Rbm19, Slc8b1, Ptpn11, Trafd1, Gm42020, Tmem116, Erp29, Gm15547, Mapkapk5, Adam1a, Gm42878, Ppp1cc, Atp2a2, Kdm2b, Orai1, ENSMUSG00000106555, Psmd9,
Gm42907, Gm42651, Clip1, Gm43797, Pitpnm2, Tmed2, Ncor2, Stx2, Kctd7, Tmem248, Gm6598, Rcc1l, B230377A18Rik, Rfc2, Eif4h, ENSMUSG00000072573, Mettl27, Abhd11, Gm43372, Bud23, Dnajc30, Tbl2, Hip1, Ccl24, Styxl1,
Mdh2, Rasa4, Polr2j, Ift22, Srrt, ENSMUSG00000106237, Epo, Gnb2, ENSMUSG00000090873, Pilra, Pilrb2, Ap4m1, Mcm7, Trappc14, 6330418K02Rik, Fam20c, Pdgfa, 6330403L08Rik, ENSMUSG00000106127, Get4, Gpr146, Gm42424, ENSMUSG00000087248, Mad1l1, Snx8,
Amz1, Wipi2, ENSMUSG00000082308, Gm43378, Spdye4b, Rbak, Kdelr2, Gm20635, Daglb, ENSMUSG00000097287, Tecpr1, Gm43267, Arpc1b, Pdap1, Bud31, Zfp655, Cdk8, Gm15739, Lnx2, Polr1d, Pomp, Hmgb1, Fry, Brca2, ENSMUSG00000097321,
Rfc3, Vps50, Bet1, Asb4, Sdhaf3, Gm26774, Rpa3, Umad1, Gm45062, Phf14, Cav2, ENSMUSG00000085264, Capza2, ENSMUSG00000098525, ENSMUSG00000098567, ENSMUSG00000098874, Fam3c, Zfp800, Impdh1, Atp6v1f, Ahcyl2, Nrf1, Slc35b4, Akr1b1, Fmc1,
Kdm7a, Gm49041, Mkrn1, Gm10244, Ssbp1, Clec5a, Trbv31, Cul1, ENSMUSG00000052241, Pdia4, Zfp786, Lrrc61, Gpnmb, Tra2a, Fam221a, Gsdme, Hnrnpa2b1, Cbx3, ENSMUSG00000081872, Znrf2, Kbtbd2, ENSMUSG00000108080, Nt5c3, Ppm1k, Herc6,
Lancl2, Tigd2, Hpgds, ENSMUSG00000088832, Il12rb2, Rmnd5a, Gm44172, ENSMUSG00000108371, Usp39, Vamp8, Sh2d6, Tgoln1, Kcmf1, ENSMUSG00000108264, Loxl3, Dok1, Dguok, Cd207, Tex261, ENSMUSG00000072950, Sfxn5, Cct7, C87436, Mxd1, Gm44417,
Rab43, Gm45140, Copg1, H1f10, Gm5577, ENSMUSG00000106591, Kbtbd12, Gm15612, Mcm2, Gm45217, Gm44065, Mitf, ENSMUSG00000107558, Gm44045, Rybp, Shq1, Rad18, Srgap3, Gm44081, Mtmr14, Creld1, Tatdn2, Gm44079, Depp1, Gm43863,
Zfp9, Bid, Gm15856, M6pr, Phc1, Clec4a4, Clec4b1, Clec4d, Mlf2, Ndufa9, Rad51ap1, Cracr2a, ENSMUSG00000107060, Foxm1, Rhno1, Itfg2, ENSMUSG00000107946, Gm44000, Cd69, Clec7a, Olr1, Klra5, Ybx3, Lrp6, Gm19434,
H4c16, Gm43969, Smco3, Arhgdib, Ptpro, Strap, Plekha5, Gm44013, Cmas, ENSMUSG00000087277, Fgfr1op2, Ints13, Stk38l, Ipo8, 2610017A05Rik, Amn1, Gm20553, Gm44151, Lair1, Tmem150b, Ube2s, Ssc5d, Gm45133, Zfp787, Gm36371,
Zfp444, Zfp418, Zscan18, Zfp128, Rps5, Ube2m, Lig1, Zswim9, Kptn, C5ar2, Bbc3, Ppp5c, Hif3a, Qpctl, Snrpd2, Fosb, Ppp1r13l, Gm23099, Tomm40, Gm16174, Gm16184, Zfp108, Zfp61, Kcnn4, Smg9,
Zfp428, Arhgef1, Rabac1, Gsk3a, Lipe, 4732471J01Rik, B9d2, Rab4b, Coq8b, Sertad1, Gmfg, Acp7, Mrps12, Sars2, Actn4, Ggn, Psmd8, Yif1b, Wdr87, Zfp420, Zfp146, Gm5113, Cox7a1, Capns1, Tbcb,
Polr2i, Lin37, Zbtb32, Lsr, Fam187b, Hpn, Gramd1a, ENSMUSG00000099536, Uba2, Gpi1, Cebpa, Gm45091, Gpatch1, Zfp619, 2610021A01Rik, Zfp788, Zfp819, Siglece, Klk1b7-ps, Ptov1, Rps11, Ppfia3, Mtag2, Gm45619, Ftl1,
ENSMUSG00000110350, Bax, Nucb1, Plekha4, Ppp1r15a, ENSMUSG00000003271, ENSMUSG00000109602, Nomo1, Gm45628, Tsg101, Tmem86a, Gm45474, Zdhhc13, Gm2788, ENSMUSG00000109203, Prmt3, Cyfip1, Herc2, Gm34121, Atp10a, Klf13, Mtmr10, Gm45212, Nsmce3, Mef2a,
ENSMUSG00000109329, AU020206, Isg20, Mfge8, Rlbp1, Pex11a, Wdr93, Ap3s2, ENSMUSG00000097699, Gm45206, Fes, Furin, Whamm, 3110040N11Rik, Gm45016, Btbd1, Mex3b, ENSMUSG00000109383, Gm39043, ENSMUSG00000109341, Hikeshi, Gm45222, Tmem126a, Gm44907, Pcf11,
Rab30, ENSMUSG00000074024, Gab2, Ndufc2, Ints4, Pak1, Gm44507, Emsy, Gm44934, Gm33882, Gdpd5, Rnf169, Pgm2l1, Gm34821, Ppme1, C2cd3, Mrpl48, Rab6a, ENSMUSG00000109171, ENSMUSG00000110195, ENSMUSG00000110301, Clpb, Trim68, Trim12a, Gm15133,
Trim12c, ENSMUSG00000052749, Trim30c, Smpd1, ENSMUSG00000081911, Mrpl17, Eif3f, Tmem9b, 4930431P19Rik, Wee1, Gm45515, ENSMUSG00000099803, Ampd3, B430319F04Rik, Rnf141, Lyve1, Eif4g2, Zbed5-ps, Snord14a, Rps13, Gm44777, ENSMUSG00000084492, Xylt1, Arl6ip1, Gm23229,
Coq7, Gm45236, Vps35l, ENSMUSG00000108979, Thumpd1, Eef2k, Igsf6, ENSMUSG00000053081, Usp31, Gga2, Tnrc6a, Arhgap17, Katnip, Gtf3c1, Eif3c, Gm25579, Nupr1, Gdpd3, Ypel3, ENSMUSG00000055323, Ppp4c, Gm57854, Taok2, Tmem219, ENSMUSG00000108617,
Cd2bp2, Zfp771, Dctpp1, Sephs2, Gm44729, Zfp747, Zfp689, B130055M24Rik, Fbrs, Zfp629, Fbxl19, Zfp668, Prss36, Zfp696, Inpp5f, Ate1, Oat, Zranb1, Dock1, Ptpre, 5830432E09Rik, Mgmt, Spef1l, Zfp511, Tubgcp2,
Bet1l, Ric8a, Gm45785, Ifitm2, Gm45717, Rplp2, Gm10575, Tspan4, Polr2l, Ap2a2, Dusp8, Ppfia1, Ccnd1, Tpcn2, Gm16180, Arhgef18, Pnpla6, Snapc2, Timm44, Ccl25, Elavl1, Tnfsf13b, 4833411C07Rik, ENSMUSG00000109291, Irs2,
ENSMUSG00000084783, Arhgef7, F10, Tfdp1, Rasa3, Gm21769, 2610005L07Rik, Polb, Plat, Kat6a, Ank1, Adam9, Tm2d2, Rab11fip1, Nrg1, ENSMUSG00000110178, ENSMUSG00000110015, Gm38414, Fgf20, Micu3, Mir7666, B430010I23Rik, Pcm1, Asah1, Cyp4v3,
Lrp2bp, Ankrd37, Acsl1, Rwdd4a, Sap30, Hpf1, Cbr4, Palld, Msmo1, Tmem192, Gm45242, Marchf1, Naf1, Psd3, Lpl, ENSMUSG00000110514, Zfp866, Gm20422, Ndufa13, Tssk6, Sugp1, Mau2, Tmem161a, ENSMUSG00000109523, Uba52,
Rab3a, Ccdc124, Rpl18a, Map1s, Myo9b, Haus8, Babam1, Ushbp1, Dda1, Unc13a, Zfp617, Ap1m1, ENSMUSG00000093276, Large1, Arhgap10, ENSMUSG00000097882, Prmt9, Gm8077, Tbc1d9, ENSMUSG00000074228, Elmod2, Scoc, Gipc1, Pkn1, Adgre5,
Gm26887, Mri1, Trmt1, Junb, Fbxw9, A230103J11Rik, Dnaja2, ENSMUSG00000090043, Snx20, Gm6658, Chd9, Aktip, Mt2, Gm45774, Mt1, Herpud1, Gm15890, Polr2c, Kifc3, Cfap20, Got2, Nae1, Ca7, Phaf1, Matcap1,
ENSMUSG00000110611, Tmem208, Fbxl9, Zdhhc1, Atp6v0d1, ENSMUSG00000104168, Tsnaxip1, Ranbp10, Thap11, Gm45752, Nfatc3, Atxn1l, Vac14, Ddx19b, Pdpr, ENSMUSG00000084808, Glg1, Adat1, Mon1b, Nudt7, Wwox, ENSMUSG00000090217, Cmip, Sdr42e1, Usp10,
ENSMUSG00000092329, Mir7687, ENSMUSG00000104484, Mthfsd, Slc7a5, ENSMUSG00000074052, Cyba, Trappc2l, Galns, Cbfa2t3, Ankrd11, 2810013P06Rik, Rpl13, ENSMUSG00000064450, Afg3l1, Taf5l, Gm15775, Fsaf1, Gnpat, Disc1, Map10, ENSMUSG00000110498, Mir21c, Gm11168, Gm10715,
Casp4, Dcun1d5, Dync2h1, Mmp12, Mmp10, Mmp8, Tmem123, Arhgap42, Cwc15, Kdm4d, Mre11a, Ankrd49, Cep295, Zfp558, Fbxl12os, Gm48069, Pin1, Dnmt1, S1pr2, Icam1, Raver1, ENSMUSG00000086016, ENSMUSG00000111497, Yipf2, Timm29,
Mir1946b, Ccdc159, Tmem205, Swsap1, Bbs9, Gm16164, Dpy19l1, Gm47772, Prdm10, 4930517E14Rik, Arhgap32, St3gal4, Tirap, Hyls1, Pate2, Chek1, Stt3a, Gm26787, Tmem218, Msantd2, Or8b55, Gm48127, ENSMUSG00000111189, Ubash3b, 4930546K05Rik,
Slc37a4, Gm26306, Cenatac, Ddx6, Phldb1, Ube4a, Gm47596, Sidt2, Nxpe1-ps, Usp28, Zw10, ENSMUSG00000105991, ENSMUSG00000110916, Ppp2r1b, Gm47957, Poglut3, Npat, Atm, Cul5, Gm16124, Rab39a, Nrg4, Tmem266, Gm47175, Sin3a,
Cox5a, Arid3b, Nptn, Adpgk, Bbs4, ENSMUSG00000095956, ENSMUSG00000052143, ENSMUSG00000111147, Kif23, ENSMUSG00000088743, Calml4, Pias1, 2300009A05Rik, Gm16759, Smad6, Rpl4, Zwilch, Rab11a, Plekho2, Snx1, Herc1, Rab8b, Ccnb2, Polr2m, Gm38111,
Ccpg1, Pierce2, Pigb, Pigbos1, Myo5a, Fbxo9, Cilk1, Gsta1, Gsta13, Gsta5, Cgas, Mto1, Gm17324, Eef1a1, Cox7a2, Phip, ENSMUSG00000102882, ENSMUSG00000094179, ENSMUSG00000094263, 9430037G07Rik, Ctsh, Morf4l1, Atr, 1700065D16Rik, Tfdp2,
ENSMUSG00000100522, Rasa2, Stag1, Gm37953, Atp2c1, Ppm1m, Dusp7, Mapkapk3, Rassf1, Gnat1, Mon1a, Uba7, ENSMUSG00000088955, Nckipsd, Map4, Kif9, Klhl18, Nbeal2, Pth1r, Als2cl, Tmie, Pdcd6ip, Clasp2, Ubp1, Glb1,
Tmppe, Cnot10, Cmtm6, ENSMUSG00000052724, Osbpl10, ENSMUSG00000098127, Gm45897, Wdr48, Gm2449, Gorasp1, Ttc21a, Rpl14, 5830454E08Rik, Higd1a, ENSMUSG00000111079, Snrk, Abhd5, Tcaim, Zfp445, 1110059G10Rik, Kif15, Tmem42, Gm9856, Gm49323, Exosc7,
Zdhhc3, Lars2, Sacm1l, Gm2774, Usp27x, Gm14379, Praf2, Otud5, Suv39h1, Rbm3, Rbm3os, Dynlt3, Mid1ip1, Gm14493, 1810030O07Rik, Med14, Gm14634, Rp2, ENSMUSG00000082855, Uba1, Wdr44, Il13ra1, Slc25a5, Steep1, Rpl39,
Cul4b, Stag2, Slc25a14, Rap2c, Pabir2, Ints6l, Mtm1, Cd99l2, Vma21, Hcfc1, Irak1, Mir718, Mir5132, Mecp2, Flna, Fam3a, F8, Fundc2, Prkx, Gm14742, Gk, Klhl15, Msn, Mir223, Pja1,
Taf1, Ogt, Ercc6l, ENSMUSG00000084142, Xist, ENSMUSG00000081004, Ftx, Rlim, Abcb7, Chmp1b2, Tent5d, Brwd3, 2810403D21Rik, Srpx2, Cstf2, Btk, Rpl36a, Zmat1, Morf4l2, Slc25a53, Acsl4, Gm8199, Fam120c, A230072E10Rik, Ubqln2,
ENSMUSG00000077743, Phka2, Ctps2, Ap1s2, Gemin8, Tceanc, Tlr7, Gm15261, Hccs, Mid1, G530011O06Rik
